Organism: Homo sapiens
Source: CellMarker 2.0
Tissue: Blood
Condition: Leukemia

Marker genes (4):
- HAVCR2 (hepatitis A virus cellular receptor 2): reported as TIM3; experiment (PMID 33278564)
- LAG3 (lymphocyte activating 3): experiment (PMID 33278564)
- PDCD1 (programmed cell death 1): reported as PD1; experiment (PMID 33278564)
- TIGIT (T cell immunoreceptor with Ig and ITIM domains): experiment (PMID 33278564)

Cell type: Exhausted CD8+ T cell, Blood, Leukemia
Cell Ontology: CL:0000625
Papers: Single-Cell Transcriptomic Analysis Reveals BCMA CAR-T Cell Dynamics in a Patient with Refractory Primary Plasma Cell Leukemia. Molecular therapy : the journal of the American Society of Gene Therapy 2020 (PMID 33278564)
